# ERK5 (mitogen-activated protein kinase 7)

Organism: Homo sapiens
Source: KEA3, The Kinase Library library
Content: substrates predicted from peptide-array kinase motifs

Predicted substrates (729):
RAI1, RPTOR, EDC4, MPRIP, SART1, IRF2BP1, GPRIN1, AHNAK2, LDHAL6A, UBAP2L, EHMT2, ERBIN, SRRM2, MPLKIP, MED14, BAZ1A, ZFYVE16, EML3, DPH1, NFATC3, NACAD, ARFGAP3, RALGAPA1, INPPL1, ASXL1,
SPDL1, ZNF513, HR, GRIP2, PRPS2, TOP2A, PPARGC1B, MAPKAPK3, NEURL4, ZNF205, CNKSR1, NFATC2, MARK3, MET, SLMAP, NKX2-4, PLEKHA5, NAV1, DOC2A, MAP1A, AHNAK, E2F2, MTX1, TMEM201, STAT3,
GNG2, KNL1, ACVR2A, NRM, EPS8L1, C2CD3, MYPOP, SRCIN1, FAM110D, SH2D3C, PPP1R35, SERPINB6, FANCM, PACS2, LRCH2, NHERF1, LRP5, MAP1B, ANXA2, BAG3, TTC28, NCKAP5, ATAD2, IL4R, PRRC2A,
AFF4, WWC1, SMARCAL1, TRERF1, BRSK2, TRIM36, PDZD2, LRP2, WASF2, PELP1, LAMTOR1, GTF3C1, ELK1, FHIP2B, POLA1, GMDS, WIPF2, DAPL1, IRX2, IRAK1, TEDC2, RPS6KA1, CCDC74A, GTF3C3, NUMA1,
NECAB2, ANKRD11, AFAP1, KMT2D, ARHGAP22, NOS1AP, DAB2IP, MYRF, SOS2, SMTNL2, ARHGAP23, MTMR4, MICALL2, SP4, LSP1, ROBO4, LRP6, MACF1, SOCS6, EHBP1, PCNX3, INTS6, CLDN4, PXN, MPHOSPH8,
KIF1C, ARHGEF12, TMEM94, EIF2AK3, ATXN2L, KCTD14, CDK16, MOSPD3, NFKB2, ADRA1A, KMT2B, RELB, ARID5B, AHCTF1, MTM1, NHSL2, ARFGEF1, PARD3, C2CD4C, FRMD4A, PPFIA4, MYCN, RABEPK, CDCA8, CHCHD2,
DMWD, PKN1, GJA1, HPS5, ANKZF1, ZNF524, BIVM-ERCC5, MRTFA, USP24, OCLN, NR3C2, CAMK2B, GPHN, CARMIL2, NOXA1, PALLD, KLHDC4, ARHGAP27, COL17A1, N4BP3, RNF123, UTP14A, SAMD4B, DUSP8, CENPN,
ARHGEF2, KANK2, ZNF106, ARID5A, AFF1, ESYT3, SAMD14, SARM1, ANKRD34A, SIK3, SYBU, WDFY4, MYO18B, PTGR2, RERE, KCTD2, MIA3, TOPORS, ZBTB21, USP20, PRR36, GATA4, ANKIB1, FERMT2, PLEKHM3,
AJUBA, TBX2, RBBP8, ACAP1, CCDC137, NOS2, GSE1, RGS14, PDXDC1, PIK3R2, KIAA0586, LDHB, HDAC10, MPP2, LRRFIP2, AKIRIN1, ANKHD1, FOXK2, MAP1S, MTCL1, EIF4G3, ARHGEF18, TXNRD3, GIGYF1, SHROOM1,
EPOP, RFX6, SYNE1, MCRIP2, RGL3, TMEM163, LIMS1, TNRC6A, JPH2, POLD1, LENG9, TSC22D4, RAVER1, CENPU, MAST3, ATXN2, BRWD3, RAB3GAP1, CEP89, SOWAHB, CEBPE, ZNF800, EEF2, DBN1, NFATC2IP,
PHLDB1, EMILIN1, HUWE1, WIPF3, EXOC2, BCL2L14, FOXQ1, NUP93, DOCK5, SRP72, CDC6, PLEKHA4, ESPN, ZNF687, DTX1, CCDC86, PLEKHG5, TAF4B, WDR47, ARHGAP5, JUND, LIMCH1, UBN2, EP300, JADE2,
LIMK1, TPR, PERM1, TANC1, MAP7D1, RASIP1, PRCC, INCENP, ZC3H14, OBSL1, TTI1, CIC, RHOXF2B, IRF2BP2, NES, WDR13, WIPF1, SETD5, TPST2, MED4, SYMPK, ARHGEF6, FXR2, MAPT, PPP1R37,
PRKAG2, TGIF1, CDKL5, LDHC, AAK1, PDS5A, MBD1, NHERF2, TBKBP1, NHSL3, TXLNA, MAP2, WNK3, SORBS1, PACSIN3, TMC8, MYBBP1A, DNMT1, ARRDC1, MAST4, RRM1, ZNF318, MYH6, KDM6B, SENP6,
AKIRIN2, CEP170B, KDM2A, TCOF1, GIGYF2, PTK2, ISCU, ADRA1D, SMPD4, ZMYM2, FMN1, NPHP4, PPFIA3, ANKLE2, DNM3, ZMYND8, RTKN, ESR1, SACK1H, LIN9, BIN2, CASKIN1, TMEM209, EPB41L5, OSBPL3,
DENND4A, PHLPP1, MAP7D3, ELAC2, CLASP1, RASAL2, MARK4, SYNPO, ACTL7B, DGCR8, DNAJC30, DDX20, SRCAP, NOL4, VCPIP1, MMACHC, ABCF1, RITA1, ANAPC1, VPS13D, RBL2, FANCG, CARMIL1, TPRN, SCML2,
ZNF629, PRPS1, CDC42EP3, MAP4K1, NF2, MYO9A, MDC1, PATZ1, RBBP8NL, BLM, BCOR, SFR1, ATP7B, OXSR1, ARHGEF17, CEP170, MAP3K9, CAMKK2, RNF10, TRIO, USF2, ASH2L, TRIP10, SETD1A, TAF3,
MYCBP2, SLAIN2, SYNPO2, HCN2, RC3H1, KANSL1, PXYLP1, PAN3, TFIP11, PDE3A, SH3RF1, TSSC4, MTSS2, PPP1R13L, EPS8L3, ACSL4, INO80, CHERP, DIDO1, LARP4, ESAM, LSM11, IQCE, PPFIA1, STX1A,
PCF11, CNST, ADRB1, CASKIN2, SOWAHC, ARHGEF5, STRIP1, MAML1, NREP, FAM124A, BTBD1, KDM1A, CCDC74B, AMPH, DCBLD1, PHC2, PHOX2A, CCDC6, CBLB, PDS5B, SAFB, NCKAP5L, RNF213, PML, SPPL2B,
MYPN, SPRR2D, KATNIP, KIF26B, NHERF4, SLX4, TEP1, BICD1, KIAA1217, SPEN, FXR1, RASGRP1, SIPA1, KCTD18, PPP6R1, HSH2D, SOS1, MSANTD2, RAP1GAP2, MBD5, CSDC2, HNF4A, FAT1, ARAP1, USP10,
BCL9L, LMO7, ZNF598, BCL2L11, PDE3B, LINS1, EFR3A, CCT4, ARID1A, HTRA2, PAK6, FASN, TAF4, PKMYT1, PKD2, RNF167, SACK1G, ZNF488, REXO1, FOSL1, SUPT5H, USP36, ZIC5, LIG1, MAPKAP1,
PCLO, LIMD1, PALM2AKAP2, MINDY1, ATG2A, PODXL2, IRF3, BORCS8, ZFHX4, PARVA, NPAT, ALMS1, KANK1, FAM193A, PROSER3, VPS37D, POU2F1, PHLDB2, AP1M1, ATF2, SATB2, ZC3H12D, LARP1B, KLC3, ABRAXAS2,
LSR, RGCC, FILIP1, SPICE1, BCL2, INTS3, DCP1A, GORASP1, RPAIN, GTSE1, MAST2, RBL1, PLEKHG3, ITPKB, HIVEP2, MYO9B, ZNF462, NUP35, NACA, PTPN5, OBSCN, GLI2, KMT2A, ERF, NBR1,
SEC24B, MAST1, GSTP1, KMT2C, AFF2, CBARP, NUP133, TNS1, RELL1, SORBS3, SCFD1, XPO6, FOXK1, ITCH, DES, AKAP13, ZFPM1, MAP3K21, SPHK2, BRPF1, TH, ITSN2, FOXO3, WIZ, ACIN1,
SON, RAD17, CDT1, SYN1, AKAP1, RGL2, MPND, LPXN, HSF1, AGAP1, ZNF316, TTC31, NCOR2, SAC3D1, NFATC4, LMCD1, KIAA0753, HAUS6, CLIP2, FHDC1, PLEKHH1, TNRC18, ARHGEF11, PODXL, KDM4D,
HMGA2, AGAP3, SCNM1, KCTD8, SYNPO2L, TMEM200A, ABI1, R3HDM2, EIF4H, RAB11FIP1, ATXN7L2, TNK1, CEP41, PPP2R3A, SEC16A, BRF1, KCNH8, ANKRD17, SETD1B, EIF4B, TADA2B, NFATC1, NR3C1, LBR, CABIN1,
DMTN, ARHGAP30, RNASEH2A, PRKDC, TSHZ2, SAMHD1, PUM2, CREBBP, RASAL3, LDHA, ERCC5, VAV3, TNIP1, SP7, NOTCH3, DNM1L, RHOXF2, NCOA2, INSM1, PDE4D, MIDEAS, PHRF1, TMIGD2, USP11, CDCA2,
FOS, USP19, BSN, ZNF397, PPP1R18, COL6A1, AGAP2, RANBP2, TCF3, SNTB1, MSL1, IL24, GAREM2, BAHCC1, MAP3K11, NKX2-2, LMOD2, ARHGAP17, ZNF521, GRB10, SHANK3, TJP1, BRSK1, MED13, STMN1,
SHROOM3, WTIP, IRS2, MYC, RAP1GAP, NIPBL, ZDHHC5, STAU2, TP53BP2, RAPH1, HOXB4, HSPA12B, CRTC2, SETD2, MYH7, PIMREG, CARD14, MICALL1, GATAD2B, BCL11B, BBC3, CDX2, PTH1R, KCTD12, RHBDF2,
WASF1, MLANA, DOK2, USP5, MYBL1, JUN, DOCK4, PLEKHG2, SPEG, BAP1, ERI1, AKAP11, KRT8, SEPTIN5, AASDH, CORO2A, HEXIM2, CDC42EP4, OFD1, TLE4, MTUS1, ACD, BTBD10, PHF10, COBL,
BCL11A, TTBK1, CHAMP1, CTTNBP2NL
